Gene list: sorl1
Organism: Homo sapiens
Source: Harmonizome dataset GeneRIF Biological Term Annotations
Set type: biological term
Association: gene-biological term associations from literature-supported statements describing functions of genes
Measurement: association by literature curation
sortilin-related receptor, L(DLR class) A repeats containing. This gene encodes a mosaic protein that belongs to at least two families: the vacuolar protein sorting 10 (VPS10) domain-containing receptor family, and the low density lipoprotein receptor (LDLR) family. The encoded protein also contains fibronectin type III repeats and an epidermal growth factor repeat. The encoded protein is translated as a preproprotein and likely plays roles in endocytosis and sorting. There may be an association between expression of this locus and Alzheimer's Disease.[provided by RefSeq, Sep 2010] (NCBI Entrez Gene Database, 6653)

Genes (4):
- NEWENTRY
- SIRT1 (sirtuin 1)
- APP (amyloid beta precursor protein)
- SORL1 (sortilin related receptor 1)
